PI-3K cascade:FGFR4 R-HSA-5654720
Homo sapiens, Enrichr library Reactome 2022

Set type: genes taking part in a curated pathway
Resource: https://reactome.org/download-data

Genes (20):
FGF8 FGF23 FGF1 FGF6 FGF20 FGF17 PIK3CA GRB2 FGF4 PTPN11 FGF16 FRS2 FGFR4 FGF9 FGF19 PIK3R1 FGF18 FGF13 KLB PIGU
